Gene set: embryonic organ development (GO:0048568)
Species: Danio rerio
Database: FishEnrichr library GO Biological Process 2018
Set type: genes annotated to a Gene Ontology biological process

Genes (51):
cavin1b spaw noto hsd17b4 bmp4 tbc1d23 fgf24 copb1 ptger4a igf1ra dstyk fgf8a shha gata1a pappa2 egr2b tbxta copa trim33 pard6gb tbx20 kdrl bmp2b fas sp5l
loxl1 rarga cdh7a chrd prkcbb tbx2b tfr1a copb2 foxh1 fn1a lmo2 notch1a wnt3a apc gdf6a slc2a10 slc4a1a igf2b tbx2a slc11a2 rargb dpy30 igf1rb wnt8a leg1
ptgs1
